Organism: Rattus norvegicus
Source: Rat Genome Database disease ontology annotations
Evidence codes: IEP expression pattern; ISO sequence orthology; ISS sequence or structural similarity

Genes annotated directly (88):
- Abo (ABO, alpha 1-3-N-acetylgalactosaminyltransferase and alpha 1-3-galactosyltransferase): susceptibility, ISO PMID:15784866
- Ace (angiotensin I converting enzyme): ISO from CTD PMID:15381116
- Ace2 (angiotensin converting enzyme 2): ISO from CTD PMID:14647384; ISO PMID:19453650 | severity, ISO PMID:16007097 | susceptibility, ISO PMID:17974127 | treatment, ISO PMID:32553273
- Anpep (alanyl aminopeptidase, membrane): disease progression, ISO PMID:19635508
- Bpi (bactericidal/permeability-increasing protein): disease progression, ISO PMID:19635508
- C1qb (complement C1q B chain): disease progression, ISO PMID:19635508
- C5ar1 (complement C5a receptor 1): disease progression, ISO PMID:19635508
- Casp3 (caspase 3): disease progression, ISO PMID:19635508
- Casp9 (caspase 9): disease progression, ISO PMID:19635508
- Ccl1 (C-C motif chemokine ligand 1): ISO PMID:15356152
- Ccl2 (C-C motif chemokine ligand 2): ISO PMID:15356152; ISO PMID:15602737; ISO PMID:15888207; 1 more | severity, ISO PMID:15657466; ISO PMID:16195357 | treatment, ISO PMID:15781938; ISO PMID:32553273
- Ccl3 (C-C motif chemokine ligand 3): ISO PMID:15356152
- Ccl5 (C-C motif chemokine ligand 5): ISO PMID:15356152; ISO PMID:15888207 | severity, ISO PMID:16195357; ISO PMID:19258635; ISO PMID:32365944 | treatment, ISO PMID:15781938; ISO PMID:15865221; ISO PMID:32553273
- Ccr1 (C-C motif chemokine receptor 1): ISO PMID:15356152
- Ccr3 (C-C motif chemokine receptor 3): ISO PMID:15356152
- Cd14 (CD14 molecule): disease progression, ISO PMID:19635508
- Cd3e (CD3 epsilon subunit of T-cell receptor complex): ISO PMID:16237152
- Cd4 (Cd4 molecule): disease progression, ISO PMID:19635508
- Cd68 (Cd68 molecule): ISO PMID:16237152 | disease progression, ISO PMID:19635508
- Cd9 (CD9 molecule): disease progression, ISO PMID:19635508
- Clcf1 (cardiotrophin-like cytokine factor 1): disease progression, ISO PMID:19635508
- Clec4m (C-type lectin domain family 4 member M): susceptibility, ISO PMID:16369534; ISO PMID:18708672
- Ctsl (cathepsin L): ISO from CTD PMID:16081529
- Cxcl1 (C-X-C motif chemokine ligand 1): IEP PMID:19741068
- Cxcl10 (C-X-C motif chemokine ligand 10): ISO PMID:15356152; ISO PMID:15602737; ISO PMID:17052299; 1 more | disease progression, ISO PMID:19635508 | severity, ISO PMID:15657466; ISO PMID:16195357; ISO PMID:17129463; 1 more | treatment, ISO PMID:15781938; ISO PMID:15865221; ISO PMID:32553273
- Cxcl11 (C-X-C motif chemokine ligand 11): treatment, ISO PMID:32553273
- Cxcl3 (C-X-C motif chemokine ligand 3): ISO PMID:32364527
- Cxcl6 (C-X-C motif chemokine ligand 6): IEP PMID:19741068
- Cxcl9 (C-X-C motif chemokine ligand 9): ISO PMID:15356152; ISO PMID:15602737; ISO PMID:15888207; 1 more | severity, ISO PMID:16195357 | treatment, ISO PMID:15781938
- Cxcr3 (C-X-C motif chemokine receptor 3): ISO PMID:15356152
- Egfr (epidermal growth factor receptor): severity, ISO PMID:28404843
- Fgb (fibrinogen beta chain): ISO PMID:23919993
- Fgf7 (fibroblast growth factor 7): disease progression, ISO PMID:19635508
- Fgg (fibrinogen gamma chain): ISO PMID:23919993
- Fn1 (fibronectin 1): ISO PMID:23919993
- Fshb (follicle stimulating hormone subunit beta): ISO PMID:20651845
- Gh1 (growth hormone 1): ISO PMID:20651845
- Hp (haptoglobin): disease progression, ISO PMID:19635508
- Ifna1 (interferon, alpha 1): ISO from CTD PMID:15200845
- Ifnb1 (interferon beta 1): ISO from CTD PMID:15200845 | treatment, ISO PMID:32553273
- Ifng (interferon gamma): ISO PMID:15602737; ISO PMID:16672072; ISO PMID:16781892; 2 more | susceptibility, ISO PMID:19258635 | treatment, ISO PMID:15865221
- Igf1 (insulin-like growth factor 1): disease progression, ISO PMID:19635508
- Il10 (interleukin 10): IEP PMID:16409721 | treatment, ISO PMID:15865221
- Il12rb1 (interleukin 12 receptor subunit beta 1): ISO PMID:18478121
- Il18 (interleukin 18): ISO PMID:15602737
- Il1a (interleukin 1 alpha): ISO PMID:32364527
- Il1b (interleukin 1 beta): ISO PMID:32364527 | severity, ISO PMID:32365944
- Il1r1 (interleukin 1 receptor type 1): disease progression, ISO PMID:19635508
- Il23a (interleukin 23 subunit alpha): ISO PMID:32364527
- Il6 (interleukin 6): IEP PMID:16409721; ISO PMID:15271897; ISO PMID:15888207 | disease progression, ISO PMID:15472864 | severity, ISO PMID:15657466 | treatment, ISO PMID:15865221; ISO PMID:32553273
- Il7 (interleukin 7): ISO PMID:32364527
- Irf3 (interferon regulatory factor 3): ISO from CTD PMID:26861016 | disease progression, ISO PMID:19635508
- Itga2b (integrin subunit alpha 2b): disease progression, ISO PMID:19635508
- Krt7 (keratin 7): ISO PMID:23919993
- Lhb (luteinizing hormone subunit beta): ISO PMID:20651845
- Mapk1 (mitogen activated protein kinase 1): ISO from CTD PMID:20484496
- Mapk3 (mitogen activated protein kinase 3): ISO from CTD PMID:20484496
- Msr1 (macrophage scavenger receptor 1): disease progression, ISO PMID:19635508
- Myd88 (MYD88, innate immune signal transduction adaptor): ISO from CTD PMID:26861016
- Nfil3 (nuclear factor, interleukin 3 regulated): disease progression, ISO PMID:19635508
- Nlrp3 (NLR family, pyrin domain containing 3): ISO PMID:32365944
- Pecam1 (platelet and endothelial cell adhesion molecule 1): disease progression, ISO PMID:19635508
- Pi4kb (phosphatidylinositol 4-kinase beta): ISO from CTD PMID:22253445
- Plat (plasminogen activator, tissue type): ISO PMID:16274108
- Plg (plasminogen): ISO PMID:23919993
- Pomc (proopiomelanocortin): ISO PMID:20651845
- Prl (prolactin): ISO PMID:20651845
- Rab31 (RAB31, member RAS oncogene family): disease progression, ISO PMID:19635508
- Rela (RELA proto-oncogene, NF-kB subunit): ISO from CTD PMID:26861016
- RT1-Da (RT1 class II, locus Da): disease progression, ISO PMID:19635508
- RT1-Db1 (RT1 class II, locus Db1): ISO PMID:15243926; ISO PMID:19445991
- S100a8 (S100 calcium binding protein A8): disease progression, ISO PMID:19635508
- Serpina3n (serpin family A member 3N): ISO PMID:16649161
- Slpi (secretory leukocyte peptidase inhibitor): disease progression, ISO PMID:19635508
- Stat1 (signal transducer and activator of transcription 1): ISS from MouseDO
- Tbk1 (TANK-binding kinase 1): ISO from CTD PMID:26861016
- Tgfb1 (transforming growth factor, beta 1): IEP PMID:16409721; ISO PMID:15271897
- Thbd (thrombomodulin): ISO PMID:16274108
- Ticam2 (TIR domain containing adaptor molecule 2): ISO from CTD PMID:26861016
- Tirap (TIR domain containing adaptor protein): ISO from CTD PMID:26861016
- Tlr2 (toll-like receptor 2): disease progression, ISO PMID:19635508
- Tmprss11d (transmembrane serine protease 11D): ISO from CTD PMID:24227843
- Tmprss2 (transmembrane serine protease 2): severity, ISO PMID:30626688
- Tnf (tumor necrosis factor): ISO PMID:14514395; ISO PMID:15888207
- Tshb (thyroid stimulating hormone subunit beta): ISO PMID:20651845
- Vim (vimentin): ISO from CTD PMID:26801988
- Vwf (von Willebrand factor): ISO PMID:23919993
- Xcl1 (X-C motif chemokine ligand 1): ISO PMID:15356152

Shown not to apply (1):
- Clec4m : no association, ISO PMID:17534354; ISO PMID:17534355

Disease: severe acute respiratory syndrome
A Coronavirus infectious disease that results in infection located in respiratory tract, has material basis in Severe acute respiratory syndrome coronavirus (SARS-CoV or SARS-CoV-1), a subtype of Betacoronavirus pandemicum, which is transmitted by droplet spread of respiratory secretions, transmitted by ingestion of contaminated food, or transmitted by fomites. The infection has symptom fever, has symptom headache, has symptom body aches, has symptom dry cough, and has symptom hypoxia.
Identifier: DOID:2945
Synonyms: SARS; SARS (Severe Acute Respiratory Syndrome); SARS-CoV infection
Parent terms: is a Coronavirus infectious disease; is a syndrome; is a Respiratory Tract Infections
